RFX3
Homo sapiens, Harmonizome dataset JASPAR Predicted Human Transcription Factor Targets 2025

regulatory factor X, 3 (influences HLA class II expression). This gene is a member of the regulatory factor X gene family, which encodes transcription factors that contain a highly-conserved winged helix DNA binding domain. The protein encoded by this gene is structurally related to regulatory factors X1, X2, X4, and X5. It is a transcriptional activator that can bind DNA as a monomer or as a heterodimer with other RFX family members. Multiple transcript variants encoding different isoforms have been described for this gene. [provided by RefSeq, Aug 2013] (NCBI Entrez Gene Database, 5991)

Link: https://ncbi.nlm.nih.gov/gene/5991
Set type: transcription factor
Association: target gene-transcription factor associations predicted using known transcription factor binding site motifs
Measurement: association by computational motif search

Genes (2500):
H4C15 SLC39A13-AS1 ENOSF1 TSPY10 SFXN1 MYO1E H3C7 NCAPG2 PRR20E KYAT1 MZF1 IL1RN CAMK2A NID2 MAPRE3 CROCC2 ATP13A1 H2AL3 ATAT1 HABP2 TSTD1 KRTAP6-1 HNRNPA0 C1QTNF5 NOTCH2NLB
AK8 SRSF1 DNASE1L2 CFAP73 FXYD5 PPY SMIM10L2B KLHDC8A OPN1MW3 STRN4 METAP1 IFT70A PPAN-P2RY11 CDK2AP2 ZNF764 TMEM276-ZFTRAF1 NUDT19 APOBEC3D SLC2A12 ZNF622 SH3BGRL P4HA1 WDR90 ATAD3A ZNF736
SLC25A28 MICALL1 KRTAP6-2 APOBEC3G MYO19 SMIM39 RBM43 SEC63 EDEM3 SNCAIP STRIP2 FFAR3 BUB1B-PAK6 USP48 PMEL CAND1 NPIPA2 FAM81A FCN2 SMIM44 PGAM4 KDELR3 FPR1 CDNF FGF13
ROPN1 STPG3 RGSL1 RALYL NQO2 KRTAP21-1 OR7D4 BCL11B FAM236C UBAP1 TRMT1L CYP8B1 NARS1 MLXIPL ZNF454 LMBR1 TEX261 UNC79 SULT4A1 SPATA17 MMAB MVK SSRP1 CWC25 PNMA8B
TTLL13 ZNF287 C5AR1 CSNK1G2 MAPK10 ELP3 RASSF7 LRRC74B PCSK1N RAB36 RIN1 PBX3 DNAAF3 DUSP18 PDZD2 VENTX MYT1 HES3 NR2F6 VWA5B1 ADISSP HOATZ SOX30 BMF ING1
TMEM231 DHRS4 RBP1 SSBP2 CD99 CCNL2 TOR3A ZNF615 VWA7 HOXC4 MRPS33 CHURC1-FNTB EPN1 SHISA2 SOX6 QRICH2 GPR135 ADPGK ODF2L SRXN1 KRT17 CYP3A7-CYP3A51P CNOT6 HOXA1 DHX37
USP54 UGT1A7 KIAA2012 LCA5L HSPB7 TFF1 GATM AFG2B GDNF CCNB1 ANKIB1 GOLGA8O GOLGA8K ATG9B SEPTIN7 TXNDC15 CDADC1 CIB4 CFAP47 HNF1A ABTB1 CFAP119 VPS26B TRIM2 CENPS-CORT
DNAJC24 DCDC1 RTF2 SLC17A9 LRIG3 CARD6 KRTAP29-1 ZC2HC1C ARIH1 ADAM19 FTHL17 SCAP OR7C2 SRSF9 ZDHHC14 ZNF18 DUSP4 SCML4 PCDHB11 BRD1 NIM1K MICAL3 CLPB TNNI1 NEK3
C1QTNF12 FGD5 PARD6A LRWD1 SLC16A3 POLR3A ETDC RESP18 TRRAP NDUFAB1 ARMCX5-GPRASP2 IFT57 COL25A1 EIF5A2 RNF40 SH3D19 APOBEC3F ASF1B TMEM169 MRPS35 DPH3 OXNAD1 NFE2L3 CYB5R1 GPR3
CFAP144 CAAP1 TBC1D3G DUT-AS1 THAP10 SOCS4 LDLRAD1 FCRL6 LRP3 FLACC1 RBPMS2 HSFX2 PTGES2 SLTM GKN1 KCNN4 FAM47E-STBD1 ART4 EIF5AL1 NUDT22 SAPCD1 GRID1 GPR42 KCNMB3 CRB2
ALPP LGALS3 MOGS ESCO2 FGF5 ZFP3 SACK1D NAT8 ALS2CL PCDHA4 SERTAD3 KRABD2 CAPN15 XKR5 H2BC15 TTLL10 GCSAML RAB39B ZMYND11 NFKBIB MPZ HSBP1L1 SLC2A13 ASH2L PDZD4
RBL1 GRB7 ZNF577 DIPK1A CPA4 PDZD9 SEC16B TRAF3 H2BC4 KLHL9 SNRPD2 TWNK PEDS1 P2RY4 OXER1 NT5C1B-RDH14 SPANXN4 TRAPPC5 H1-2 DNAJC19 AK7 TMEM220 RCL1 PGBD4 ZDHHC11B
LY6G6C ZCCHC10 ZNF678 MYOZ3 SELENOM TLL2 ZNF613 CCDC28B PRKCD H2AC11 FAM184A FBF1 PERM1 EPX BTBD1 KBTBD6 MAP4K3 LTB4R CIDEB FAM170B EVI5L GPNMB NBPF10 YWHAE CIAO3
CXXC1 GDPD4 NUP188 DOLK FIGN DIPK1C EBNA1BP2 HIBCH MRLN SLC38A9 ZNF134 ANKRD17 NOL12 LARP4 NEDD8 NEDD8-MDP1 GMPR2 BCLAF3 GNRHR COA4 CDYL TIRAP FLII TACR1 SLC5A11
OR9A4 PVALB PAAF1 PIP4P1 CKMT1B NIPSNAP1 TXNDC5 NUBP2 TMEM171 PPP1R1B SHF DNAJC5B KCNA10 RAB10 PADI6 ZNF219 PMF1-BGLAP TRIM37 HAUS5 CCZ1B UACA ATP4A SNX3 ANGPTL3 SCYGR6
SWT1 HACD2 EGFR SPPL2C ARHGAP22 DNAJC5 BTBD7 DR1 CCDC187 ZDHHC3 ORAI3 ASPDH JOSD2 PHC2 SIK3 B3GALT5 SLC4A2 RIIAD1 ZNF473 TREML2 MINK1 ZNF775 CCDC34 CCDC13 TOR2A
PPIL6 BRAF PLEKHG5 GALNS RSPH1 HSPH1 DNAH5 OVCA2 SPAG16 ZNF497 ENDOV TMEM95 LRRC27 SPINDOC GNG3 PLXNB1 RUFY2 STX18 PNMA8A IFT70B KIF9 ZSWIM1 PUM1 ZFP90 MIA3
AKAP6 DLEC1 PCNX4 THNSL1 PTGES3L-AARSD1 PTGES3L RUNDC1 PDE4A LRRC73 DNAJC28 MINDY4 CACUL1 GLT1D1 CCNI CALR3 DXO ZFHX2 THTPA E2F8 CEP135 ITFG2 POLD2 REXO2 PCF11 JAM3
SMKR1 SMPD2 TTLL1 GFER ELMOD2 SPAG17 FAM107B ZNF140 AGBL4 ELAVL4 SVEP1 TYW2 ARHGEF40 ZNF837 ARHGAP9 ZDHHC11 MCM7 PKIG PON1 TMEM67 ECSCR CHCHD4 TMEM43 ZSWIM2 LTV1
COLEC12 FAM161B RAPGEFL1 CFAP251 CD83 UBE2Z DNAAF11 ACOD1 ADGRA1 CDKL2 EBF4 ASTE1 ZNF749 MED14 KRTAP6-3 CIMAP2 ZSCAN1 DIAPH2 TMEM250 PRSS54 GINS3 TUBE1 FBXO22 ZNF814 TREX1
ZNF664 LIAT1 FAM227A CBY1 KRIT1 CAMKV CFAP77 LINC02560 QSOX1 MMRN2 MMP1 RPL34 C1QTNF2 EIF4G3 SQLE RHEBL1 PEMT OR10H2 ZNRD2 CELA2A FMNL3 SMYD3 KCNJ5 DIPK2A DYNLRB2
PLIN3 MORN1 MAGEA1 MPZL3 BCL2L1 PLPPR3 NEK5 TSPY8 TSPY4 TSPY9 CIMIP4 ZIM2 PEG3 SUGT1 SNW1 ZNF318 CHURC1 ZNF730 LMNB2 FAAP20 THG1L RALGAPA1 ADAMTS18 TEX2 DENND6B
GP2 DIXDC1 CDK2 ARRDC4 SNRPA1 LCE7A ART3 YY1AP1 YIPF3 DCAF15 SCYGR4 GOLGA8R RAPGEF4 PDE11A CYB5D1 MAN1B1 NPIPB13 U2AF2 TMEM35A CIB1 ARID4A ARMH4 ABCE1 DOP1A SYNCRIP
SHKBP1 RAB7A KRTAP25-1 CES4A SLX9 RFX1 SNCG TMEM258 FADS2 GMPPB GART LRRFIP2 NUDT14 CDKL3 ITGA7 VAPA SARAF ATP2B3 TNMD HS2ST1 SELENOF METTL5 TBPL1 MRPL47 NDUFB5
CYTH4 ABHD2 MACROD1 ATXN2 PCYT2 ZNF500 DUSP6 DMWD NCOA6 SOWAHD SNAPC1 ZNF747 CNPY1 COPB2 LRRC59 RHOXF1 TMEM214 CDK7 DARS1 GTF2B ALKBH4 POU2F3 RAB24 MFSD6L ERCC1
CCDC97 KDM5B CDK5RAP2 DFFB CEP104 COL6A2 PPIL1 LYRM2 ASXL2 OR13C5 TOR1AIP1 HLA-E RAB11FIP5 CPEB2 ACD TMEM18 SNX13 ARMC10 VN1R2 HSPA4 VPS51 CATSPERH DLL1 LZTS1 WDR59
MFSD2B ZNF599 NIPAL4 FOXO6 MLANA DMRT1 TIGD2 OR4C15 PXMP2 KCNA5 QTRT1 C1QL4 RASGRP1 CDKN1B LONP1 GPD1 PARVA CLRN2 CCDC83 CEACAM21 CD300LD SLC19A1 ETFBKMT CLDN34 GTF3C1
KATNIP HSF2BP CLCN2 STATH KRT76 TEX51 GOLGA6A FBXW10 TMEM186 REXO1 ZNF843 NEK10 SCFD1 TANK SURF1 SURF2 RAB11FIP1 DRC11 MYOM3 ANGEL1 BBIP1 CFAP65 TMEM223 PGA5 IQSEC1
GK OR51A2 PTGES CCDC81 IQCF6 FBXW2 MXD3 SEPTIN11 CFAP54 SARM1 SPOCK2 LRIG1 ZSWIM9 ARHGEF11 ARL8A DGUOK NRSN2 MRPL40 MCC HSPA1A HSPA1L FHIP1A SMIM3 GLO1 ERC2
MAP2K7 TOR1AIP2 CHSY1 CERS6 PALM3 KRT33B POLI KIF16B DDB1 STK32C YJEFN3 AKR7L MYOG HSPBP1 TNS4 AP2A2 ZNF772 ITSN1 IKBKE C1QTNF9 GRN ARHGAP29 ENTPD5 BBOF1 SKIC8
TOGARAM1 HNRNPH2 BICRAL TOP3A SLC38A8 FBRS ZNF684 LRRC71 MITF SETD6 PNLDC1 USP46 CDC5L CNFN LRRN2 RGPD1 KIF2A SDR16C5 KIF20B ENTHD1 C1S TIMP4 APOOL SPRY3 ALPK3
LAPTM4A CEMP1 HPCAL4 ZNF132 MORN2 DHX57 CLASP1 ATAD3B HSPA1B SLC25A13 MOK GMNN CNOT1 STRADB COMMD9 GTF2E2 DPEP2 ABCC5 CHRM3 AADAC TEX47 ALDH6A1 CHMP4B ANO7 PNLIPRP3
RPAP3 GSR ANKS4B WWC1 TMED1 HDAC7 ACER2 MICALL2 GOLPH3 RSPRY1 PSME3IP1 PSME3 LILRA6 FYCO1 CCKBR NDUFA5 TYK2 NEU4 TSPY2 CEACAM19 GIPR PKP4 TJAP1 ENTPD3 SLC35F4
BIN2 IP6K1 CDCA7 SUPT20HL2 OARD1 SSX4B BOD1L1 URB1 APLNR UBE2D4 URGCP RBM15 WBP11 EMC9 ZNF93 VPS35 OR8B3 SSX5 UNC5A FAM90A23 FAM90A7 FAM90A12 FAM90A11 FAM90A22 ZSWIM5
CAND2 GAL3ST3 PRNP FAHD1 HSPA14 MSANTD7 ENTPD7 TOX4 ZNF521 NEK9 ROPN1L NT5DC1 CHORDC1 CNIH1 SMAP2 FUNDC1 THEM5 HIGD1B TBXAS1 GBX1 SLC22A7 LHFPL2 YTHDF3 FIBP PAX6
GSG1 KRT3 CCDC59 AKTIP CD34 PPP2R5E RNF7 KCNE1 SLC5A7 UQCC2 LGALS16 DBN1 PPID FUT5 KRT7 TKFC PTPN5 GEMIN8 ZP4 DSG2 LRRIQ3 FPGT FPGT-TNNI3K CLPS MIXL1
TENM2 PANX2 CD7 XPC LSM3 TDRD5 TEX9 ABCC3 SLC24A4 KRTAP19-8 OR6C2 RNF138 RNF14 VWA3A AKR7A3 GPR132 GLMN KCNH7 LDOC1 NPM3 ZMYND19 SLC25A18 FIZ1 WASH8P RAB40B
WFDC6 ZNF660 SEC14L3 CCL26 ARL5C PIWIL1 RPL39 DOK3 SELENOO ARL5A GOLGA2 GOLGA3 OR51A4 XRCC4 SHPRH LCNL1 ANKRD53 CIMIP2C SPTLC3 PYROXD1 IFI16 TIMM17B SLC15A2 DEPDC7 SYCP2
FASLG NSG2 MAP7D2 SLC25A1 PARK7 RDH10 ANKRD44 NUMA1 PRICKLE3 DCAF8L1 PEX11B HOXA6 VLDLR USP14 EIF2A MARK2 NBPF14 PACSIN2 MUS81 LCE3A TMF1 BIK ALKBH5 IL25 GPR39
RPLP1 FAM50B EMC7 HJURP BLVRA TPD52L2 HUWE1 SLC22A12 LIPT1 TSGA10 LRRC42 EGFL7 PLXDC2 TMEM116 ORC6 GABRB3 DALRD3 ZNF517 ARMC9 CDY1B CDY2B PGR CNIH4 SSBP3 SLC35D4
SLC17A8 OAF SLC9A7 CLDN3 PLPPR4 KCNK7 BIRC7 CCDC17 DEFB105B HSD17B14 PDRG1 CFAP53 TBC1D21 EYA3 YIPF6 POLK POLR3F PHF8 KDSR OR1C1 TBC1D25 CACNA1C FRYL DLC1 SLC22A6
MON1B FAM234A ALKBH7 HBP1 GAPVD1 SREBF2 ERRFI1 RB1CC1 TRAPPC6A SLC39A4 COG1 RBFOX3 OPN1SW MT1G MEST SPANXA2 GALE CLDN17 WRNIP1 MFNG DUSP13B RNF44 RXRA TEKT3 JMJD6
MISP3 GUCY1A2 EID2 SEPTIN6 SPICE1 UBTF ATG2A MYCBP2 COL21A1 OR9A2 ZNF543 HSFX1 ATP6V1G1 NBPF15 CRYBB1 PITRM1 RSPH10B BARHL1 HSH2D ZNF852 DYNC1LI2 H3-4 KCNH8 PDE1A MMP13
GK3 TMED2 LRRC39 FBXO42 SZRD1 DNASE1L1 PDE6G CELF1 PDE10A IGFL1 CECR2 UBE2L3 TCEANC INPP4B TDRD1 MSANTD3 GPX1 CATSPER2 TTC4 PWP1 TRAFD1 GSTA3 DERA PITPNA FECH
HECTD4 SPCS1 INO80 ALDH9A1 IGSF5 CCL4L2 SLC36A2 ZP3 B4GALNT1 DHRS7C TOP2B MTMR9 LRRC47 CYP4B1 SCYGR7 TSPYL5 SNTN PLXNA1 HS3ST3A1 NUAK2 GNPDA1 RAMACL SLC25A24 SMYD1 RTTN
RALA SLC36A1 PODN TPGS1 GPS2 NPM2 PMPCB SLC2A6 FZR1 COX7A2L RASSF4 E2F3 PLA2G12A RAI14 FLNA CKMT1A SIRPB2 ATXN7 FARSB SERTAD4 MTMR7 TSC2 NTHL1 HSPD1 LNPEP
CEP15 HACD1 KLF2 TBC1D3L TBC1D3I ZNF83 OTUD4 PABIR2 STON1-GTF2A1L NDUFA2 H2AZ1 SRCIN1 IFITM5 DNAJC18 TEP1 WDR81 VAT1L MAP3K20 LRRFIP1 EIF3C CAMTA1 ZCCHC24 CLIP3 COASY LRRC37A3
OR6S1 NAP1L4 KRTAP5-1 IL31 BRF2 SLC31A2 CD8B CDC42EP1 SIX1 BAHD1 MYO9A DDI2 BIRC3 RFX8 ABCG5 CD5 ZNF696 DDX4 USF3 SLC27A5 RFC2 EDN2 SPACA7 FSCN1 TIE1
CIMAP1B PSMF1 APP DNAJC11 RIPK2 ARL6IP4 BORA MZT1 NACA2 PIGT BLOC1S3 TAF11L9 TAF11L7 TAF11L10 TAF11L8 SPATA20 LRRC8A RNASE13 SSH1 PATE1 TTYH1 MAP6D1 OR1A2 ASPA FAM120C
IFI6 ASPM NUF2 TP53RK EHMT1 IDH3G VPS37A KLHL30 IGSF11 TEX55 OR1E2 GALNT18 SERINC3 AMN1 TROAP STK35 RIOX2 PLIN1 ASCC3 DSTYK RANBP1 ZFAND4 RIBC2 SMC1B YPEL5
TUG1 MORC2 BTBD9 SSTR5 MOB2 RPL22L1 BRIP1 LRRC75B FNBP1L SELENON PKMYT1 RPS5 SPRR2E CCL8 PLVAP MTG2 ARMS2 RNF26 SASH3 DROSHA KATNA1 PRDM4 CSNK1A1L OR5M11 SLC22A17
LCK BTG4 QNG1 RCC1L ITGB1 TANGO2 ARVCF SLC22A15 PCOLCE2 CARTPT DBR1 ENPP1 SP3 TRIB3 ERGIC3 REPS1 PLEKHF2 DEDD STMN2 COPB1 IL18 KCNIP4 TRAK2 TMEM132B SH2D3C
ANKRD65 CARD10 CACNA2D4 FAM90A1 EMD SFXN4 KCNK15 TRAF5 BNIP3 MRFAP1L2 LBP XPO5 NDUFS8 CFAP46 ATP6V0B GPRC5C USP43 TMEM242 FEZF1 LEUTX IGF2 TMEM141 KCNH1 KRTAP4-3 IFNA17
FAM13B TMEM161B LMO2 TMEM53 ARMH1 RETREG1 RNF113B SCD KCNG1 FKBP11 MLIP CDHR3 ATXN7L1 PROKR2 TBP CHGA CTU1 SWAP70 TMEM238 SLC23A3 ADAM21 SYNJ2BP SYNJ2BP-COX16 MRPL18 TCP1
SAMM50 OR5AN1 ISM1 ASIC3 RMI1 LRIT1 ING4 TOMM34 TMEM151B NHEJ1 UCP2 HOOK3 CSP2 CNPPD1 TEKTIP1 SLC10A2 RBM28 OLFML2A CDC25A XPO6 DESI2 SEC31B KRT84 PLPP6 SP9
KCNMA1 SRPRB SPATA19 CLIC5 FKBPL IL17REL PRDX5 ACBD4 POC1B POC1B-GALNT4 DNAJC30 BUD23 HSFY2 FSTL4 TBX22 GSTM4 RANBP3 USP53 OSTF1 NMRK1 CD58 SPDEF OR2T35 GPR151 DNAJB8
RBFA TMEM11 SETD2 RC3H1 DUT MFGE8 CT45A10 UQCRH ADAMTSL5 AWAT2 OGT RTKN RPUSD1 FRAT1 GIT2 PTGFR ANGPTL2 RDH11 CX3CR1 CACNA1S MCL1 SEPTIN3 PSMG2 HEMK1 CDK18
DHRS4L2 C1QL3 CKMT2 H2AZ2 TRPC3 STK10 ACSM4 CT45A8 HSP90AB1 SMNDC1 BCAR3 RAB15 CEP112 GTF2F1 CFAP45 ZFAT JMJD8 SYT5 TEKT1 EFHD2 MAP6 EFCAB12 ZNF584 AGPAT4 MARCHF10
AP1S1 ID2 DNAH1 CFAP276 VRK3 DERL3 COQ6 FAM221B HMG20B HSP90B1 EML2 POFUT2 MORN4 SMG7 RPP38 CADM1 KIF3A AHI1 CCDC184 PHTF1 ETS2 GPA33 LHX5 PPIE CHRNA4
KLHL18 PNMA1 EPCIP RND2 VAT1 SHANK3 LY6G5C RAD9A PHOSPHO2 KLHL23 CFAP210 PRSS2 PPP1R21 RPL35A UBXN6 ARID1A HIC1 NBAS ERI3 KCNJ9 MIB2 MDGA2 WIPF2 CIMAP3 AAGAB
CCDC74B PTPN13 LIN54 HS1BP3 CLXN NPHS1 AP2S1 CDKN2D CDH23 WFDC3 DNTTIP1 MYT1L CEP295NL TCP11X1 RAB44 DPYSL5 RTP1 PNMA6F RADIL ICA1L DCTN3 KDELR2 ABITRAM DNAH2 NHERF1
XPR1 DUSP11 SPAG4 STX2 CXADR TUB PFDN5 UQCRB DUSP3 ZNF808 MPHOSPH9 CCDC191 MEX3C WDR47 EAF1 SWSAP1 SPATA6 TAF1A CAMK1D SPATA21 PIK3R2 GOT1L1 LSM6 CFAP36 TSPAN19
LRRIQ1 FOXJ1 SOAT1 CLCNKA POMGNT1 KIF18A METTL15 BTBD19 AGAP2 RETN CEP41 CHRNA1 RUNDC3A AQR APOBEC4 LRRC34 LRRIQ4 SENP1 COL6A6 KNOP1 TRIT1 NLRP2 MLEC KIF24 NUDT2
CELF6 RTP5 CCDC87 CCS DYNC2I2 PHKB RNF141 KBTBD4 SPEM1 JUND GK2 GPATCH4 PDE1C P3H2 CENPV HNRNPF CCDC30 DNAJC13 HSPB8 DYNC2H1 GNAZ SBF1 FTCDNL1 GLT8D1 TDRP
DNER PNMA6E AJM1 LRRC10B TKTL2 RTP2 KLF4 LRRC25 ESYT1 ZC3H10 IFT52 SRL KCNK16 ALG10B AMZ1 MYG1 ARHGEF12 IFT122 BTBD17 KRTAP11-1 SEC11C TRIM5 OR56A3 LRP11 LINC02762
COLGALT1 TRUB2 PSAPL1 CLEC18B SPMAP2L SNX25 DYNLT2B ANKRD63 CALML4 CFAP61 OR2J1 IRAG1 CMKLR2 PIK3IP1 PYDC1 TMEM270 ZMAT1 MARVELD2 CDK20 PCSK4 REEP6 RPF2 IRAK1BP1 SUPT20H RASA2
ETF1 KIFC2 LDAF1 KIAA0753 TXNDC17 HMGA2 C1QTNF9B ANKFY1 TMEM62 KIAA0319 DRC1 PHGDH GLI1 NAA40 QARS1 ARF3 INSC REEP2 MAT2A CCDC180 MC3R PROS1 ARL13B OR6M1 NPIPA5
TMED5 TEX26 IZUMO3 CYP26C1 SP5 SGO1 EIF4A3 NSUN7 GSTZ1 POMT2 SHBG PPP1R3C BBS1 HSPBAP1 LIPT2-AS1 DAGLA ABHD1 ZC3H3 ANKRD28 CFAP90 DNAJB4 TCEAL6 CEP131 MCRS1 PRPF40B
SUN2 OXGR1 AHCYL2 ZDHHC22 EMC8 NXNL1 ADIRF NEB NPFFR1 HMGB4 HRAS ANGPTL6 KLF9 SMIM38 CTXN1 TPST1 TMEM123 NAGS SNX5 ZNF546 TSPEAR E4F1 ULK4 DPM3 ZNF304
LMNTD2 SLC25A14 SNX17 EIF2B4 SLC17A6 HDAC2 IL7 ZNF793 UBE2E2 EIF4H SPIN3 TRMT10A MTTP MXI1 CHCHD3 KRT5 MKS1 SAP30BP RECQL5 TUBB2B MAGEH1 HSPA4L CYP3A4 GCLM ALS2
POLA2 SYT13 USP17L3 USP17L7 USP17L8 SPMIP3 SLC38A1 AGPAT1 PIAS3 NLRP14 TIGD4 SPAAR ARL2BP MICA PDIA6 RHOXF2 RFX3 OR4D2 DNAJA1 APTX TOMM7 BANF1 EIF1AD RILPL2 SND1
NANP LILRB4 GCC2 THOP1 NKAP MYH3 OR13C2 HSD17B4 FEN1 GPR18 SON EIPR1 CIROZ ANKRD55 KRTAP8-1 RAD51 DEFB1 RBSN SIX6 TBC1D10B MYL11 DENND1A HSFX3 ZNF404 ZNF560
HCN4 NEURL4 TRPV3 TXNL1 SYCP2L MPC1 CBLL2 PPP2R2B ANAPC11 OSBPL2 KDM8 DRC8 SP8 SEPHS1 SCGB1C2 SNX7 COQ10A SIK2 SLC44A1 WDR38 CNTN4 ZNF813 CFAP44 BRINP2 NEURL1
CRISP2 ALDH1L2 TCIM KIF27 FOXO3B GPX7 DNTT PDGFB KIN ATP5F1C SLC35B3 SPNS2 SLC35F6 CENPA CYB561A3 PAK4 GPLD1 ARFGAP3 NAPSA NIT2 PRICKLE1 IL37 PITX2 COX11 STXBP4
P2RX1 ONECUT1 PRPF4 CDC26 VHLL ESS2 KLHL38 CFAP157 ARHGAP30 UBE2U DMXL2 AP1AR ZNF256 FAIM2 MS4A13 NISCH CNGB3 MCCC1 ERVV-1 PHYHIPL CEBPZ NDUFAF7 SSU72 CEP162 CEP19
CLDN20 RNF135 EMC4 IFT56 EPOP FAM78B DYRK1B DDX3X AIF1L HSD17B8 SLC2A14 CATSPERG NQO1 SERTM1 TASOR ZDBF2 H2AC19 POMZP3 SPAG6 CACNG5 LCLAT1 UBE2B OXCT1 TIGIT TCEAL5
PRRT2 CYP2J2 UBFD1 EARS2 EPB41 DMAP1 TRMT9B PDHX LRRC74A TMEM232 BCAP31 DAZAP2 TGM2 INSR CACNB2 TLR10 BTN3A2 IFNAR1 TMEM134 ANKRD13D OSCP1 NLRP6 SRCAP SGPL1 AGO3
H2AJ PTPN1 LTK DOK1 KIF1C-AS1 DCAF7 FAM184B ODAD3 ILF3 CALML3 USP25 RIPK1 ERLN DCBLD2 EHHADH ZNF726 COG7 CLINT1 MUTYH CATSPERD JAML ZNF302 SCGB2B2 GPR21 P2RX6
NDUFV1 MKRN3 DNAH9 FAT2 THOC3 FAM24B RBM12B IDH2 CLEC4D LRRC43 OR6P1 PSMD1 OR2J2 FAM13A TXNDC12 TLE7 QSOX2 ZNF774 NICN1 MAGED1 SLC35A5 REG3A RPS6KA4 TSPOAP1 MARVELD1
SPATA13 ZSCAN23 MRPL9 PRKAR2B CPNE1 CDY2A MT1B TMEM31 KRTAP26-1 MTFR1L MIDEAS SLC4A3 AK5 CBFA2T2 HOXB5 TP53 SNX19 VAMP4 RPS6KB2 NAP1L1 COTL1 SLC25A38 INSM1 SIM1 SMPX
YBX1 MARCHF8 ARL14 SCART1 KTI12 ANKRD30BL OR5M8 KCTD4 LGR5 CFAP74 GOLGA6L10 SPAG8 CUTA GADD45A CDKL4 KBTBD7 CIPC ATP1A4 PRDM2 KIAA1143 KIF15 ROGDI SMTN SART3 TMPRSS12
SUCLG1 ZFY AIRE RLN1 POLR2M EML6 USP32 DEFB124 RAB4A DYRK2 KCP NCAPD3 TGM4 CPB2 TOB1 HMGCR LOXHD1 USP17L2 PLEKHS1 KPNA1 ABCB7 UPRT RGS5 TM9SF4 SPEF1
TCP11X2 SEC14L2 SPACA5B TFIP11 OR2S2 PLXNB3 TULP4 NOTUM RPGRIP1L WDR5B C4B C4A NSFL1C GPRASP2 ATCAY VPS35L IFT172 CLCN1 DHRS2 CLEC3A CD68 CCDC148 LIPT2 POLD3 TUBA3E
CBLN3 NKG7 KLF1 TWF2 CCDC78 HAGHL CABP2 LETM1 CST7 CHST3 PRKAG1 CA4 MDFI RIMOC1 STMN4 FIG4 COPS4 LILRB2 TNFRSF21 SENP5 SSX7 SMIM36 CSMD3 NALF1 IL12A
CRLF2 TASP1 ETV3 FREM3 NUTF2 SPRR5 NUTM2F ESR2 CSNK1E SLC6A5 PRDM12 TSPAN18 ACTR1B FOXN1 AKR7A2 SLC66A1 SLC60A2 HLA-DPA1 CHPF2 CX3CL1 CCDC175 GPX4 FRA10AC1 DSCAM NUP42
EVI2A ZMAT4 SHCBP1 MUC15 FAM110A TSPAN32 ATOX1 MRPL10 LRRC46 PCLO OTOP2 USH1G P2RX2 DMD PER1 HOXC5 FAM90A24 SGTA DUSP29 MAGEA11 SLC2A7 NUP88 ADAM20 ASZ1 ADSS2
FAM3D COPA TMEM69 PDE6D B3GNT4 SMC4 CACNA1E UTS2B OR10S1 CAPN6 LONRF3 NT5DC3 BHMT2 H2BC26 NBEAL2 TRIM42 ARSA TSPYL1 RGS11 PCYOX1 NR5A2 ANKH CCDC179 USP50 SAMD11
HEG1 ANKS6 ADAMTS2 PNRC1 PNPT1 CLEC4A NDUFS5 CBLIF MSANTD3-TMEFF1 FAM161A AKAP17A HR MTRFR TMEM108 NPHP3 ZNF711 QPCT CDCA7L MYH11 RRAGD ERAS NME7 BLZF1 ECM2 LRRC23
ADPRM DNAI2 CTSF TAF7 RNF103-CHMP3 MCOLN2 NELL2 ROS1 DGKH N4BP1 OCIAD2 FXYD1 CFAP20 GPBP1 RTL8C IKBKG SLCO3A1 STON2 GDPGP1 ALDH3A2 PHACTR3 SERF2 ELL3 OR4C12 MED10
RBM18 TAOK2 APBA1 LHX1 FBXW12 CRIPT ADGRG3 CNGB1 HEPH SPATS1 H1-3 ANO3 RUMY3 EGLN1 ZAN POU2AF3 SAXO1 RRAGA SIGIRR ACOX3 ANO4 MEOX2 BUB1B LRGUK PFKFB4
PLCXD1 ENKD1 RUBCN ZNF586 SAT2 PNRC2 DHRS7 PCDHGC4 RPS4X CMC4 LSG1 LHFPL3 SFTPA1 KCNRG PKD1 PPFIA2 PPP1R2B NRARP SMIM5 IGFALS DEFB129 MS4A4E CFAP141 SGSM1 FOXE1
NCKAP1 GRAP PRPF38B SMIM46 FCSK RNPS1 PAXIP1 NUP93 AKR1C4 DND1 TCL1B IGHMBP2 MRPL21 METTL25 TPM2 MSRA PVRIG RRP36 VEZF1 SF3B4 DZIP1 USP27X DIO2 LMTK1 KCNT2
LGR4 HAPLN2 SPZ1 RSL24D1 CTAGE8 OR13C9 PPM1G CD40LG CBX7 RABAC1 UHMK1 SHROOM3 ALOX12B SSPN PGA4 WDR24 ARL17B SLC9C2 UCHL3 COMMD6 RELT LENG1 PRAMEF1 TMC6 CSRNP3
ELP4 IMMP1L APOA4 CPA6 CCT4 COMMD1 HOXB1 PODXL MNX1 TTR CTSL UBE2N IFI27 SF3B5 OR2D3 EEF1A2 CLCF1 TNFAIP1 IFT20 TMX3 CCDC102B RPAP2 SACK1C EXOSC2 ZBED1
DHRSX SLC18A2 FBXO3 RPS24 CENPVL1 MAD1L1 EBAG9 CLASP2 CLIC4 EGFL6 IGSF8 CHCHD6 BUB1 TRIP12 CFAP298 CFAP298-TCP10L FBXO17 EMC6 TAX1BP3 RAB33B OTOS MRPS30 TTC33 NME3 COL12A1
FRMPD3 GPR19 RRP1B NDUFS4 PLPP2 CAMSAP1 GALNT2 CD163L1 KIF17 ADGRE1 PDGFRB PPM1J SYTL1 LDHAL6B GPHB5 TMEM222 CDC34 TTLL11 ATRX TMPRSS6 SFTPA2 MRPS24 GBGT1 MBOAT2 SLC2A8
EEF2K HOXD12 NAV1 FZD5 CELF3 AAR2 ENSA PCDHGB5 PNCK EVI5 COL15A1 FDXACB1 CITED2 KEAP1 FAM163A KRT79 AARS2 OR52E8 SCG5 RDH12 S1PR5 KIR3DL3 PYCR3 FDPS TACC3
SLBP FUT9 CFAP97D1 CNN2 PACRGL SUN3 SNX10 ADORA3 DRAXIN CAMKMT PREPL LAMA1 LLGL2 RPL3 ATG16L1 TPP2 CAPN2 C2CD2 IL1A PGK2 ULBP1 DMRTA2 LY75-CD302 NSUN6 ARL5B
KCNG2 TAF3 THPO FBXL19 CTNS DMKN UCN3 DCDC2C ADSS1 URI1 FOXL2NB FOXL2 GATA5 HECW2 SLC25A32 ARPIN-AP3S2 SIX2 HTR5A HYAL2 HMCN1 MUC17 ERP27 SIRT7 MS4A15 TMEM164
IL9 AHSG MAMLD1 ZNF184 PRTFDC1 CMPK1 CACNG1 PDLIM1 SLC25A21 CDK6 RFX7 TUBA1A SLC7A9 NAPEPLD SCN4A TMEM167A SLC45A2 EMX2 RASAL1 EXOC3L2 SPRYD3 NDUFA10 SFTPB IFITM3 ZNRF4
